# optic nerve development

Organism: Danio rerio
Source: FishEnrichr library Phenotype GeneRIF Predicted zscore
Set type: genes predicted for the term from their co-expression with genes already linked to it

Genes (100):
acvr1l, ajuba, akap12b, amotl2a, apela, arf1, arf5, asb11, ascl1a, aspm, aurka, bmp2b, brd2a, cacna1aa, cacng2a, ccnd1, cdc25b, cdc6, cdk2, cdkn1ca, cdt1, cfdp1, chd7, ctcf, cxcr4a,
dbx1b, dcaf7, ddx39ab, dkc1, dla, dld, dtl, dvl2, elavl1a, esco2, ezh2, fbl, fgfr1a, fzd7b, gdf3, gpc4, gsc, gspt1l, has2, hcfc1a, hdac1, her5, id1, lfng, mapk14a,
mych, ncam1a, ncaph, nipblb, noto, nr2e1, nr2f1a, nucleolin, nusap1, otpb, pak4, pbx4, pcdh18b, plxna2, pnn, pnrc2, pou3f2b, pou5f3, prdm12b, prim1, rac1a, racgap1, rad21a, rarab, rbmx,
ror2, ryk, sae1, sall4, six3a, slc43a1a, smarca4a, smo, snai1a, snu13b, snw1, sox3, sox4a, sox5, ssrp1a, stm, tbx16, tdgf1, tnpo2a, ttk, uhrf1, vangl2, vgll4l, vox, vrtn
